Organism: Mus musculus (genes given as human orthologs)
Source: Harmonizome dataset MPO Gene-Phenotype Associations
Set type: phenotype
Association: gene-phenotype associations from phenotyping studies of knockout mice
Measurement: association by various assays depending on phenotype

Genes (34):
- ADAM17 (ADAM metallopeptidase domain 17)
- ARSB (arylsulfatase B)
- BMAL1 (basic helix-loop-helix ARNT like 1)
- BNC1 (basonuclin zinc finger protein 1)
- CHUK (component of inhibitor of nuclear factor kappa B kinase complex)
- COL8A2 (collagen type VIII alpha 2 chain)
- CPAP (centrosome assembly and centriole elongation protein)
- CTNNB1 (catenin beta 1)
- DKK2 (dickkopf Wnt signaling pathway inhibitor 2)
- DSTN (destrin, actin depolymerizing factor)
- EDA (ectodysplasin A)
- FOXC1 (forkhead box C1)
- FOXE3 (forkhead box E3)
- FREM1 (FRAS1 related extracellular matrix 1)
- GRIP1 (glutamate receptor interacting protein 1)
- INHBB (inhibin subunit beta B)
- KLHL20 (kelch like family member 20)
- KRT12 (keratin 12)
- KRT14 (keratin 14)
- KRT4 (keratin 4)
- LGR4 (leucine rich repeat containing G protein-coupled receptor 4)
- LIMK2 (LIM domain kinase 2)
- MSX2 (msh homeobox 2)
- NRTN (neurturin)
- PAX6 (paired box 6)
- PITX2 (paired like homeodomain 2)
- PLG (plasminogen)
- PLTP (phospholipid transfer protein)
- PXDN (peroxidasin)
- SLC4A11 (solute carrier family 4 member 11)
- TCF7L1 (transcription factor 7 like 1)
- THBS1 (thrombospondin 1)
- TP63 (tumor protein p63)
- ZEB1 (zinc finger E-box binding homeobox 1)

Gene list: abnormal corneal epithelium morphology
any structural anomaly of the smooth stratified squamous epithelium that covers the outer surface of the cornea (Mammalian Phenotype Ontology, MP_0006000)
Link: http://www.informatics.jax.org/searches/Phat.cgi?id=MP:0006000
